# ZNF610 (zinc finger protein 610)

Organism: Homo sapiens
Source: ChEA3 tissue library, lymphatic
Content: genes co-expressed with the factor in samples of this tissue

Co-expressed genes (300):
UFL1, UBXN2A, ZNF625, ZNF844, RSBN1L, AFG1L, ZNF793, SMC6, KRR1, QTRT2, ZNF321P, TRMT10A, ZNF320, ZNF253, ESF1, WDR5B, ZNF737, SLX4IP, TLCD5, TOMM70, DTD2, SHOC2, FBXO22, SRRD, CTD-2245F17.3,
ZNF730, ZNF678, LYRM7, TEFM, FCF1, ZNF229, PDCD2, PMS2, OMA1, ZNF254, IL5RA, ZNF713, RIMKLA, RNF39, PHF14, UTP6, MSNP1, ZNF680, TCAIM, RP11-729L2.2, RP11-433A19.2, SERF1A, ERBIN, PHAX, ZNF260,
RP11-12A2.1, ZFP14, PTCD2, AGGF1, C17orf75, QRSL1, DNAJC14, DDX46, SERBP1P5, MFN1, HMGN2P46, RSF1, ZNF84, RP11-1348G14.1, ESCO1, ZNF439, DMXL1, PCDHGA8, STRBP, ZNF559-ZNF177, PIPSL, RP5-994D16.11, ZFP62, ZNF682, GDF11,
ARHGAP24, RP11-722G7.1, CBX1, TCEA1P2, EIF2S2P4, SPATA24, KIAA1958, MTREX, MRPL42, RALGPS2, GLRA3, TLR7, CCDC112, CA14, IFT56, BDP1, ZNF248, ARF4P4, CEP162, GLYATL1B, ZFP30, TMEM192, RP11-791G16.2, SNX29P1, KCNJ14,
ZBTB1, RP11-454P7.1, WDR12, INTS2, ZNF397, ZNF726, ZSCAN12, VN1R1, ERGIC2, VPS35, SDAD1, ZNF714, HNRNPA1P2, ASZ1, ZNF300, STMND1, ZNF480, GPATCH1, ZNF418, ZNF616, PHEX, DZANK1, AP002962.1, SPDYA, UPF2,
DENND5B, HS2ST1, EPHA10, KLHL14, RRP15, RPS11P6, CHML, SUDS3, ATRX, PCMTD1P7, ZNF542P, KLB, TAS2R64P, SANBR, CILK1, PCDHGA6, DPH6, TIMM21, ASCC1, BCL2, HSDL1, NUDT9, PPP3CA, IFT57, RAB3GAP1,
FAM177B, FUNDC1, RNGTT, ZC3H8, SMIM14, ZNF268, GTF2H2B, PPP2R5E, PCDHGA5, RP11-313J2.1, ZNF621, UBE3A, LZIC, TTC19, PALS1, ATG4C, SLC39A6, METTL8, NEMF, KRABD5, ZNF286A, GRK4, DNAAF6, APPL1, ZNG1A,
CSNK1G3, METTL14, RP11-463D19.2, SECISBP2L, XPOT, ZNF826P, CCDC77, ZNF329, NIPA1, GDI2, MYO1E, CHGB, RP11-347H15.2, TRIM44, CCDC38, TNRC6A, RP11-428G5.4, PDS5A, ZNF285, ATP6V1E2, TMPRSS12, RPL23AP82, ZNF860, ZNF843, TXLNB,
ZNF660, TPD52, TCEANC2, SOX11, ZNF644, UTP23, PPIG, ZSCAN23, CEP295, FBXO45, UBXN7, ATP2B1, GCNT1, MCM8, RBMX2, DYNC1LI1, GRAMD4P3, RP5-994D16.12, LIAS, MAJIN, SNRNP48, CBR4, CWC27, LARS1, MAGEF1,
GATC, ICE2, SERF1B, UIMC1, ZNF570, GUF1, ZNF528, HOMER1, TRIM60P18, AC003989.3, CTD-2651B20.5, PMS2P11, AC008850.3, DTNBP1, PTP4A1P3, GPR173, ZNF804A, LRRFIP1P1, CTD-2192J16.20, SEC62, CTD-2583A14.10, KRT42P, UBE2L5, ATP1A4, METTL2B,
SOCS7, PHOSPHO2, RPL12P8, KLHL33, DHFR2, PCDHGB1, CFAP97, TMA16, TOP2B, TCTN1, NEDD4L, SLC25A41, DCAF17, CDNF, SCFD1, CTD-2561J22.2, ZC3H15, XPA, CCDC191, POLR2D, MTCO1P25, THUMPD2, ROR1, AC019070.1, C22orf46P,
CHRNA2, RP11-466F5.9, XRCC2, DBT, ZNF326, GSG1, RPS7P14, EIF4E, DNAJC24, CREB3L4, ELOCP33, RPL21P40, UFSP1, AC020983.5, PLEKHA8, RP1-303A1.1, ZNF41, RP4-791C19.1, DMRTC1B, CYP4F62P, EIF2S3B, CEP290, BNIP3P41, AC018755.16, ACADM
